# PMC7492613 F3

Organism: Homo sapiens
Source: Enrichr library PFOCR Pathways 2023
Set type: genes read from a pathway figure of a published paper
Resource: https://pfocr.wikipathways.org/

Genes (14):
- ADIPOR1 (adiponectin receptor 1)
- APC (APC regulator of Wnt signaling pathway)
- BCL2L1 (BCL2 like 1)
- GFAP (glial fibrillary acidic protein)
- GH1 (growth hormone 1)
- IRF9 (interferon regulatory factor 9)
- LEP (leptin)
- MAK (male germ cell associated kinase)
- MTOR (mechanistic target of rapamycin kinase)
- MYC (MYC proto-oncogene, bHLH transcription factor)
- PPL (periplakin)
- PTPN2 (protein tyrosine phosphatase non-receptor type 2)
- STAM (signal transducing adaptor molecule)
- STAT4 (signal transducer and activator of transcription 4)

Study: PMC7492613
